Organism: Gallus gallus
Source: Gene Ontology annotations
Aspect: molecular function
Evidence codes: IBA biological aspect of ancestor; IEA electronic annotation; ISS sequence or structural similarity

Genes annotated directly (4):
- DUSP4 (dual specificity phosphatase 4): enables, IEA; ISS
- DUSP10 (dual specificity phosphatase 10): enables, IBA; IEA
- DUSP8 (dual specificity phosphatase 8): enables, IBA
- DUSP16 (dual specificity phosphatase 16): enables, IBA

GO term: protein tyrosine/threonine phosphatase activity
Catalysis of the reactions: protein threonine phosphate + H2O = protein threonine + phosphate; and protein tyrosine phosphate + H2O = protein tyrosine + phosphate.
Identifier: GO:0008330
Parent terms: is a phosphoprotein phosphatase activity
